# Telecanthus

Organism: Homo sapiens
Source: DisGeNET, all sources
Class: Finding

Score 0.1 to 0.3 (134):
ACTB ACTG1 ARL3 ARVCF ATP6V1B2 ATRX FOXL2 CCND2 CDH11 CHRNG COL3A1 COL5A2 COL11A1 COMT SLC26A2 EDN3 EDNRB EFNB1 ERF ETFA ETFB ETFDH BPTF FBN1 FGF10
FGFR1 FGFR3 FGFR2 FOXC1 FLNA FLNB FUCA1 GJA1 GJB2 GLI3 GP1BB H1-4 HNRNPU HRAS KCNH1 KRAS LIG4 LMNA KITLG MID1 MITF KMT2A MUSK MYH3 NEK1
NOTCH2 NRAS PAX3 PIK3R1 PIK3R2 PITX2 MAP2K2 MASP1 PTCH1 PTH1R RAF1 RPS6KA3 RREB1 SKI SNAI2 SOX10 MAP3K7 TBX1 TFAP2A HIRA UFD1 XRCC4 ZNF148 USP9X SMC1A
OFD1 CDK10 PTCH2 EFTUD2 NRXN1 CRIPT SEC24C MAFB AKT3 ZMPSTE24 COLEC10 EBP SRCAP TLK2 B4GALT7 KDM6B ANKLE2 DDHD2 SPECC1L KAT6B C2CD3 CNTNAP2 KIFBP ANKRD11 DSE
IFT52 SUFU RAB23 NSUN2 RNF125 ASXL2 HHAT IFT122 HDAC8 ANKH HECW2 WDR35 ZSWIM6 ALX4 VPS33A COLEC11 TBL1XR1 ALG9 UBA5 TRAF7 DOCK7 UBE3B CCNQ ADAT3 CHST14
C12orf57 GPRASP2 TWIST2 ADAMTS18 TAPT1 JMJD1C STAC3 KCTD1 NPHP3-ACAD11

UMLS: C0423113
